Relations of Homo sapiens OBP2B in curated interaction databases, through Pathway Commons

OBP2B interacts with OBP2A (IntAct/BioGRID) [PMID 26186194, 28514442, 33961781].